Adipose subcutaneous - Adipose progenitor cells (cell type enriched in tissue)
Homo sapiens, Human Protein Atlas

Genes (433):
ABI3BP, ACAP3, ACBD6, ACE, ACTG1, ADAM33, ADAMTS7, ADAMTSL1, ADGRE5, AGPAT4, AHNAK2, AKIP1, ALDH1A3, ALDH1L2, ALPK2, AMPD2, ANK2, ANKRD13B, ANKRD6, ANXA4, APOBEC3C, ARFGAP1, ARHGAP22, ARMC9, ASAP3,
ASIC1, ASPN, ATP2B1, AZIN2, B3GNT9, B4GALT4, BACE1, BASP1, BBOF1, BBS5, BCL7C, BDH2, BEND6, BICC1, BNC2, C1QTNF3, C1QTNF6, C1S, C2orf81, CA12, CACNB1, CACNB4, CALM3, CAPN1, CAPN5,
CAPZB, CARM1, CCDC180, CCDC28B, CCDC8, CCDC80, CCIN, CCN5, CD276, CD44, CD47, CDCA3, CDH11, CDHR4, CDK20, CDON, CDX1, CEP131, CEP164, CEP89, CERCAM, CERS5, CFB, CHEK2, CHST14,
CKAP4, CLEC11A, CMTM3, CNPY4, CNTNAP1, CNTROB, COL16A1, COL1A1, COL1A2, COL3A1, COL5A1, COL5A2, COL6A1, COL6A2, COL6A3, COL8A2, CPE, CPQ, CPZ, CRABP2, CREB3L1, CRIP1, CRMP1, CROT, CSTPP1,
CTHRC1, CUEDC1, CYB561, CYP27A1, DDB2, DDX41, DGKA, DHRS1, DIO2, DISP1, DLG4, DLGAP4, DNM1, DNMT1, DPCD, DYRK2, DZIP1L, ECM1, EDA2R, EEF1AKMT3, EEIG1, EEIG2, EFEMP1, EFEMP2, ELF4,
EMILIN1, EMP3, EPS8L2, ERCC2, ERGIC3, FAM110B, FAM180A, FAM20A, FAM3C, FANCG, FAP, FAS, FBN1, FCHSD1, FGD1, FGF14, FIP1L1, FKBP10, FKBP7, FKBP9, FN1, FRMD6, FSCN1, FZR1, GAL3ST4,
GALNT12, GALNT16, GALNT5, GASK1A, GGT7, GLI2, GLIPR2, GLOD4, GLT8D1, GLT8D2, GNB4, GOLGA2, GOLM1, GPATCH2, GPNMB, GPR173, GPR176, GPSM1, GPX7, GPX8, GRIA3, GRIN2D, GXYLT2, HCFC1R1, HDAC3,
HDAC7, HHIPL1, HOMER3, HSD3B7, HUNK, IFFO1, IFI27L2, IFT52, IGDCC4, IL11RA, IL17RD, IL34, IL7, ISLR, ITGA11, ITGBL1, JAZF1, KAZALD1, KCNA1, KCNJ12, KIAA0930, KIFAP3, KRT222, LAMB2, LAPTM4A,
LIPC, LLGL1, LMNA, LOXL1, LRRC15, LRRC17, LRRK1, LSAMP, LSP1, LUM, LY6E, MAGED1, MAN1B1, MAN1C1, MAP1A, MAP3K12, MARVELD1, MAST2, MCM2, MCUB, MFAP2, MFAP4, MICALL2, MMP11, MMP23B,
MNS1, MOK, MOXD1, MPZL1, MR1, MRC2, MSANTD3, MTCL1, MVP, MXRA8, MYL6B, MYO9B, MYOF, NEK11, NENF, NHSL1, NIPSNAP1, NLGN2, NRBP1, NREP, NRM, NRSN2, NRXN2, NT5E, NUDT1,
NUDT11, OAF, ODAD4, OGN, OLFML1, OLFML2A, OLFML2B, OSGEP, P3H1, P3H3, P3H4, P4HA2, P4HA3, P4HTM, PAK1, PAM, PAQR7, PCDHB14, PCDHGA12, PCDHGC3, PCNX2, PCOLCE, PDGFRB, PDIA5, PDLIM2,
PGAP3, PI16, PI4KB, PIGU, PIK3R2, PKM, PLAC9, PLAGL1, PLD2, PLEKHA4, PLEKHG4, PLPPR2, PLSCR3, PLXDC1, PLXNA1, POFUT2, POGLUT2, POLH, POLR2G, PPP1R9B, PRICKLE1, PRKCSH, PRNP, PRR33, PRRG3,
PRRX1, PRRX2, PRSS53, PRTFDC1, PSD3, PSME1, PSMG3, PTCH2, PTGFR, PTGFRN, PTGIS, PTK7, PTPRA, PTPRD, PXYLP1, RAB3IL1, RABEPK, RABL2A, RALY, RASSF5, RBP5, RCN3, RFX8, RIN3, RNF215,
ROBO1, ROBO2, ROBO3, RRBP1, RTKN, RTN4RL2, RUSF1, S1PR2, SAMD4B, SCARA3, SEC14L2, SEC24D, SEC31A, SEPTIN8, SFRP2, SFRP4, SFXN1, SFXN3, SGCD, SGCE, SGSM2, SHFL, SLC13A3, SLC2A10, SLC35B2,
SLC35H1, SLC39A13, SLC8B1, SLC9A1, SLIT3, SMG9, SMO, SMOC2, SMYD3, SNAPC4, SNX24, SNX9, SORCS2, SORD, SPNS1, SPON2, SPTAN1, SSBP4, SSC5D, SSR2, ST3GAL4, STING1, STK32B, STMN2, STMN3,
STRADA, STX4, SUFU, SYNGAP1, SYNGR1, TBC1D32, TCEAL8, TCF3, TGFB1, TGFB2, TGFB3, THBS3, THY1, TIMP1, TIMP2, TMED3, TMEM119, TMEM185A, TMEM39B, TMEM9, TMEM98, TNFAIP2, TNFSF9, TNXB, TPPP3,
TPST1, TRAFD1, TRAIP, TRIM47, TRIP6, TSHZ3, TTLL3, TUB, TUBA1A, TUBB, TUBB3, TVP23C, TXNDC15, UBE2E1, UBE2Z, UBTD2, UNK, VAMP1, VASN, VAV2, VKORC1, WHR1, WNT2, XXYLT1, XYLT2,
ZDHHC1, ZMAT3, ZNF346, ZNF469, ZNF487, ZNF516, ZNF710, ZYX
